Organism: Homo sapiens
Source: Harmonizome dataset HMDB Metabolites of Enzymes
Set type: metabolite
Association: protein-metabolite associations by manual literature curation
Measurement: association by literature curation

Genes (34):
CPT1B, LIPF, LIPE, MOGAT3, APOA4, PNPLA3, LIPG, SLC27A1, LIPA, MOGAT2, APOA1, CEL, MOGAT1, APOB, PNLIP, LIPC, CES1, CETP, CPT1A, APOA5, CPT2, APOC3, APOE, MTTP, PLB1,
CD36, PNLIPRP1, MGLL, DGAT2, LPL, P4HB, PNPLA4, PNLIPRP2, DGAT1

Set: TG(24:1(15Z)/20:4(8Z,11Z,14Z,17Z)/o-18:0)
Link: http://www.hmdb.ca/metabolites/HMDB52332
